# regulation of D-glucose transmembrane transport

Organism: Canis lupus familiaris
Source: Gene Ontology annotations
Aspect: biological process
Evidence codes: IEA electronic annotation

Any process that modulates the frequency, rate or extent of glucose transport across a membrane. Glucose transport is the directed movement of the hexose monosaccharide glucose into, out of or within a cell, or between cells, by means of some agent such as a transporter or pore.

Genes annotated directly: involved in, IEA (4):
FFAR4, OCLN, PRKCB, TRIB3

Further genes annotated to more specific terms (30):
- C3 (complement C3)
- FGF21 (fibroblast growth factor 21)
- INS (insulin)
- CAPN10 (calpain 10)
- PTH (parathyroid hormone)
- NR4A3 (nuclear receptor subfamily 4 group A member 3)
- APPL1 (adaptor protein, phosphotyrosine interacting with PH domain and leucine zipper 1)
- INPP5K (inositol polyphosphate-5-phosphatase K)
- PID1 (phosphotyrosine interaction domain containing 1)
- POU4F2 (POU class 4 homeobox 2)
- ERFE (erythroferrone)
- CLTCL1 (clathrin heavy chain like 1)
- C2CD5 (C2 calcium dependent domain containing 5)
- OPN3 (opsin 3)
- IRS2 (insulin receptor substrate 2)
- CERS1 (ceramide synthase 1)
- FGF19 (fibroblast growth factor 19)
- BRAF (B-Raf proto-oncogene, serine/threonine kinase)
- LEP (leptin)
- GSK3A (glycogen synthase kinase 3 alpha)
- PRKCI (protein kinase C iota)
- ZDHHC7 (zinc finger DHHC-type palmitoyltransferase 7)
- IRS1 (insulin receptor substrate 1)
- SMIM43 (small integral membrane protein 43)
- GRB10 (growth factor receptor bound protein 10)
- CLIP3 (CAP-Gly domain containing linker protein 3)
- C1QTNF12 (C1q and TNF related 12)
- APPL2 (adaptor protein, phosphotyrosine interacting with PH domain and leucine zipper 2)
- NFE2L2 (NFE2 like bZIP transcription factor 2)
- IGF1 (insulin like growth factor 1)

Identifier: GO:0010827
Synonyms: regulation of glucose transmembrane transport
Parent terms: is a regulation of transmembrane transport
Regulates: regulates D-glucose transmembrane transport
Child terms with annotated genes: positive regulation of D-glucose transmembrane transport (24); negative regulation of D-glucose transmembrane transport (8); regulation of D-glucose import across plasma membrane (23)
